Organism: Homo sapiens
Source: Harmonizome dataset TISSUES Curated Tissue Protein Expression Evidence Scores
Set type: tissue
Association: protein-tissue associations by integrating evidence from manual literature curation
Measurement: association by literature curation

Genes (343):
PAPOLG, DCD, FTSJ3, JADE2, MED8, RAC1, YWHAE, PDCD6IP, MRPL11, DYM, RAB35, ZNF280A, ECH1, RAB5A, HAUS4, RAVER2, CDCA2, TYRP1, ASCC3, MVP, WASL, COA4, FAAP100, RAB7A, MPRIP,
TMEM33, CTAG2, ARL4A, FANCD2, HSPB8, SENP3, YWHAB, TMTC2, MUL1, PPP4R3A, SPECC1L, MYH11, CIP2A, COQ2, ST8SIA1, PPIB, HMCN1, RAN, LYSET, SLTM, FLOT1, WDR81, AHCY, GBA2, CCT4,
STOM, USP48, A4GALT, GGH, RFX7, CRLS1, UAP1L1, BIRC7, RAB27A, BATF, STK40, RC3H2, ITGA7, DNAJC5, RCC2, GNA13, GNG12, DNAAF5, ZFYVE1, ZNF526, CLTC, FBLN5, PLEKHA4, MRTFA, NAIF1,
CRISPLD1, ATAD1, GIT1, HJURP, MRPL28, EXD2, SINHCAF, NRTN, TRPV2, ZNF689, LONP2, USPL1, GANAB, ZNF598, AMBRA1, ZCCHC9, VKORC1L1, HSP90AA1, RBM12, HSPA8, GPR143, MMP14, PDSS2, AGPAT3, GPATCH1,
SND1, ATP6V1B2, GNB2, UGCG, RPL23A, PDIA4, NPLOC4, RALGAPB, PARP9, RAB5C, PGS1, MUM1, RPN1, DHTKD1, LARP6, TFRC, RIOX2, GALR1, ATP1A1, PLAT, SLC45A2, HSP90AB1, B4GALT7, ESYT2, ZMYM6,
ANXA5, DHX33, EFEMP2, CIPC, GPNMB, RAB5B, USP10, KIF15, KANSL2, SCAF4, RAB1B, OR2C3, SENP2, ABCF1, MLANA, PYROXD1, TMED1, NCSTN, RNF213, MRPL21, LRIF1, ZNF48, ILF3, QSOX2, CCNL2,
TM9SF1, SYPL1, GNB1, TPP1, COG1, ARHGAP18, C19orf12, PODXL2, THAP4, WDR48, EIF2AK4, PNN, NCOA4, FOXJ2, TNC, BSG, CRISPLD2, LGALS1, INF2, AHNAK2, ATP1B3, IL24, PNPT1, FXYD3, SH3BP1,
GFOD2, HLA-C, UBE2Q2, SLC1A4, CAPG, YTHDF1, FASN, EPS15, MMP2, MGAT4B, SYNGR1, PLEKHF2, EZR, PARP8, GAGE1, CSPG4, SLC33A1, SCIN, MAP3K3, RAMAC, ANXA6, ATP6V1G1, TMED10, NAP1L1, EHBP1L1,
RAB2A, SNAPIN, ANKRD26, GPR153, GPR137C, HSPA5, ZFP90, MTMR12, CTSB, CLPTM1, FNDC3B, CORO1C, SLC43A3, PLA1A, FAM89B, LDB3, PDIA3, TRIM4, CTSD, EPHA3, RAB38, FHOD3, ANXA11, ZNF786, NOMO1,
MRPS35, CANX, DCT, DHFR2, FADS1, RNF20, EXOC4, CENPM, BAGE2, LNX2, MCFD2, CTAG1B, RBM15, SLC2A1, UBE2O, SPIDR, HSP90B1, SPG11, HNRNPUL2, PMEL, ZBTB2, PIP4P2, SMYD3, MTMR14, TMEM64,
HHAT, MCAM, VPS37A, ABHD10, WDR33, CBR4, ATRIP, PDIA6, MOCOS, RAB8B, GDAP1, RAI1, CTBP2, RGS5, ECHDC1, NFE2L2, ESCO1, FASTKD2, CALU, LAMTOR5, VPS18, ATP6V1G2, ERP29, ENPP2, CWF19L1,
WWC2, IFIH1, MAN2A2, CNP, RPRD1B, MKRN2, AGGF1, SPSB1, PRELID2, SERPINF1, SDCBP, PREX1, BAZ2B, PRDX1, TYR, SHPK, ZRANB1, METTL4, SLC1A5, TACO1, NUDT13, FAP, TAPBP, LRRC40, CEP41,
STOX2, CDCA7L, RETREG1, SMARCAD1, PIGQ, ADAMTS1, SLC24A5, YWHAZ, SPANXC, IL9R, CSGALNACT1, TNRC6C, SUPT6H, LRRFIP1, CPEB1, SLC3A2, P4HB, LRRC8E, MKLN1, CTAG1A, TSC22D3, SLC16A1, SEC22B, VCPIP1, ANXA2,
ST7, ATP6V1C1, BBS5, PPP6R3, FEM1A, MELTF, GNB4, MAGEC2, SKIC3, RAB14, ABCB5, ATP6V0A1, MICALL1, HUWE1, HIF1AN, SAMTOR, DPP9, ITGB1

Gene list: skin cancer cell
The two most common forms of skin cancer are basal cell carcinoma and squamous cell carcinoma. Together, these two are also referred to as nonmelanoma skin cancer. Melanoma is generally the most serious form of skin cancer because it tends to spread (metastasize) throughout the body quickly. (BRENDA Tissue and Enzyme Source Ontology, BTO_0001286)
